Curated Gene Ontology annotations of one organism (part 1 of 2)
Evidence codes: EXP inferred from experiment; IDA direct assay; IMP mutant phenotype; IPI physical interaction; ISS sequence or structural similarity; NAS non-traceable author statement; TAS traceable author statement

Gram-negative-bacterium-type cell wall (cellular component, GO:0009276)
- wecA (Undecaprenyl-phosphate alpha-N-acetylglucosaminyl 1-phosphate transferase): located in, ISS

cell outer membrane (cellular component, GO:0009279)
- lptM (LPS-assembly lipoprotein LptM): located in, ISS
- ehaG (Autotransporter adhesin EhaG): located in, ISS
- dolP (Outer membrane lipoprotein DolP): located in, ISS
- tsx (Nucleoside-specific channel-forming protein Tsx): located in, ISS
- pagP (Lipid A palmitoyltransferase PagP): located in, ISS
- eae (Intimin): located in, IDA PMID:22658748; located in, IDA PMID:27976759
- nanC (N-acetylneuraminic acid outer membrane channel protein NanC): located in, ISS
- tamA (Translocation and assembly module subunit TamA): located in, ISS
- digH (Glycosyl hydrolase DigH): located in, ISS
- yeeJ (Inverse autotransporter adhesin YeeJ): located in, ISS

cell surface (cellular component, GO:0009986)
- ehaG: located in, ISS
- eae: located in, IDA PMID:22658748

cytoplasm (cellular component, GO:0005737)
- pheA (Bifunctional chorismate mutase/prephenate dehydratase): located in, ISS
- yfeX (Dye-decolorizing peroxidase YfeX): located in, ISS
- glnK (Nitrogen regulatory protein GlnK): located in, ISS
- copA (Copper-exporting P-type ATPase): located in, ISS
- yeaG (Serine/threonine kinase YeaG): located in, ISS
- mdaB (NADPH:quinone oxidoreductase MdaB): located in, ISS
- rng (Ribonuclease G): located in, ISS
- entF (Enterobactin synthase component F): located in, ISS
- glnA (Glutamine synthetase): located in, ISS
- trmJ (tRNA (cytidine/uridine-2'-O-)-methyltransferase TrmJ): located in, ISS
- speG (Spermidine N(1)-acetyltransferase): located in, ISS
- cusR (Transcriptional regulatory protein CusR): located in, ISS
- araC (Arabinose operon regulatory protein): located in, ISS
- suhB (Nus factor SuhB): located in, ISS
- allD (Ureidoglycolate dehydrogenase (NAD(+))): located in, ISS
- ompR (DNA-binding dual transcriptional regulator OmpR): located in, ISS
- rimJ ([Ribosomal protein uS5]-alanine N-acetyltransferase): located in, ISS
- frmA (S-(hydroxymethyl)glutathione dehydrogenase): located in, ISS
- rluD (Ribosomal large subunit pseudouridine synthase D): located in, ISS
- entB (Enterobactin synthase component B): located in, ISS
- allK (Carbamate kinase): located in, ISS
- frmR (Transcriptional repressor FrmR): located in, ISS
- ahpC (Alkyl hydroperoxide reductase C): located in, ISS
- glnL (Sensory histidine kinase/phosphatase NtrB): located in, ISS
- yeiL (Regulatory protein YeiL): located in, ISS
- glnG (DNA-binding transcriptional regulator NtrC): located in, ISS
- manX (PTS system mannose-specific EIIAB component): located in, ISS
- nrdG (Anaerobic ribonucleoside-triphosphate reductase-activating protein): located in, ISS
- sdhE (FAD assembly factor SdhE): located in, ISS
- tusE (Sulfurtransferase TusE): located in, ISS
- dnaN (Beta sliding clamp): located in, ISS
- eda (KHG/KDPG aldolase): located in, ISS
- nadB (L-aspartate oxidase): located in, ISS
- narJ (Nitrate reductase molybdenum cofactor assembly chaperone NarJ): located in, ISS
- zraR (Transcriptional regulatory protein ZraR): located in, ISS
- panE (2-dehydropantoate 2-reductase): located in, ISS

cytosol (cellular component, GO:0005829)
- entF: located in, ISS
- nleF (Effector protein NleF): located in, TAS

enterobactin synthetase complex (cellular component, GO:0009366)
- entF: part of, ISS
- entD (Enterobactin synthase component D): part of, ISS

extracellular region (cellular component, GO:0005576)
- nleB2 (Protein-arginine N-acetylglucosaminyltransferase NleB2): located in, ISS
- nleE (Cysteine S-methyltransferase NleE): located in, ISS
- nleB1 (Protein-arginine N-acetylglucosaminyltransferase NleB1): located in, ISS
- espF(U) (Secreted effector protein EspF(U)): located in, EXP PMID:15527496; located in, EXP PMID:15296718

host cell (cellular component, GO:0043657)
- nleB2: located in, ISS

host cell cytoplasm (cellular component, GO:0030430)
- nleB1: located in, ISS
- espF(U): located in, ISS; located in, IDA PMID:15296718; located in, EXP PMID:15527496
- nleG8 (E3 ubiquitin-protein ligase NleG): located in, EXP PMID:36511702

host cell nucleus (cellular component, GO:0042025)
- nleE: located in, ISS

membrane (cellular component, GO:0016020)
- entE (Enterobactin synthase component E): located in, ISS
- gnu (N-acetyl-alpha-D-glucosaminyl-diphospho-ditrans,octacis-undecaprenol 4-epimerase): located in, IDA PMID:19923219
- entD: located in, ISS

outer membrane-bounded periplasmic space (cellular component, GO:0030288)
- degP (Periplasmic serine endoprotease DegP): located in, ISS

periplasmic space (cellular component, GO:0042597)
- efeO (Iron uptake system component EfeO): located in, TAS
- proX (Glycine betaine/proline betaine-binding periplasmic protein): located in, ISS
- paoC (Aldehyde oxidoreductase molybdenum-binding subunit PaoC): located in, ISS
- zraP (Signaling pathway modulator ZraP): located in, ISS
- efeB (Deferrochelatase): located in, TAS
- paoB (Aldehyde oxidoreductase FAD-binding subunit PaoB): located in, ISS
- cueO (Multicopper oxidase CueO): located in, ISS
- ugpB (sn-glycerol-3-phosphate-binding periplasmic protein UgpB): located in, ISS
- hisJ (Histidine-binding periplasmic protein): located in, ISS
- gsiB (Glutathione-binding protein GsiB): located in, ISS
- malE (Maltose/maltodextrin-binding periplasmic protein): located in, ISS
- paoA (Aldehyde oxidoreductase iron-sulfur-binding subunit PaoA): located in, ISS
- escJ (Lipoprotein): located in, IDA PMID:15752191

plasma membrane (cellular component, GO:0005886)
- yajC (Sec translocon accessory complex subunit YajC): located in, ISS
- uhpT (Hexose-6-phosphate:phosphate antiporter): located in, ISS
- lldP (L-lactate permease): located in, ISS
- mlaD (Intermembrane phospholipid transport system binding protein MlaD): located in, ISS
- yhbX (Putative transferase YhbX): located in, ISS
- dcuA (C4-dicarboxylate transporter DcuA): located in, ISS
- hokG (Putative protein HokG): located in, ISS
- dppB (Dipeptide transport system permease protein DppB): located in, ISS
- ycjV (Maltose import ATP-binding protein YcjV): located in, ISS
- cycA (D-serine/D-alanine/glycine transporter): located in, ISS
- cusS (Sensor histidine kinase CusS): located in, ISS
- dcuC (Anaerobic C4-dicarboxylate transporter DcuC): located in, ISS
- ugpE (sn-glycerol-3-phosphate transport system permease protein UgpE): located in, ISS
- gltL (Glutamate/aspartate import ATP-binding protein GltL): located in, ISS
- letA (Lipophilic envelope-spanning tunnel protein A): located in, ISS
- cdsA (Phosphatidate cytidylyltransferase): located in, ISS
- flmA (Stable plasmid inheritance protein): located in, ISS
- hisM (Histidine/lysine/arginine/ornithine transport system permease protein HisM): located in, ISS
- glnK: located in, ISS
- manZ (PTS system mannose-specific EIID component): located in, ISS
- alx (Manganese exporter Alx): located in, ISS
- xanP (Xanthine permease XanP): located in, ISS
- gnu: located in, EXP PMID:19923219
- zraS (Sensor histidine kinase ZraS): located in, ISS
- oppC (Oligopeptide transport system permease protein OppC): located in, ISS
- copA: located in, ISS
- ulaA (Ascorbate-specific PTS system EIIC component): located in, ISS
- ppx (Exopolyphosphatase): located in, ISS
- wzzE (ECA polysaccharide chain length modulation protein): located in, EXP PMID:25307743
- sdaC (Serine transporter SdaC): located in, ISS
- plaP (Low-affinity putrescine importer PlaP): located in, ISS
- brnQ (Branched-chain amino acid permease BrnQ): located in, ISS
- ybhR (Probable multidrug ABC transporter permease YbhR): located in, ISS
- zapG (Z-ring associated protein G): located in, ISS
- gsiA (Glutathione import ATP-binding protein GsiA): located in, ISS
- yqfA (UPF0073 inner membrane protein YqfA): located in, ISS
- ttdT (L-tartrate/succinate antiporter): located in, ISS
- corA (Magnesium transport protein CorA): located in, ISS
- hokD (Protein HokD): located in, ISS
- uraA (Uracil permease): located in, ISS
- evgS (Sensor protein EvgS): located in, ISS
- exuT (Hexuronate transporter): located in, ISS
- gltK (Glutamate/aspartate import permease protein GltK): located in, ISS
- ytfR (Galactofuranose transporter ATP-binding protein YtfR): located in, ISS
- entF: located in, ISS
- betT (High-affinity choline transport protein): located in, ISS
- hokE (Protein HokE): located in, ISS
- hokF (Putative protein HokF): located in, ISS
- ybhS (Probable multidrug ABC transporter permease YbhS): located in, ISS
- lsrA (Autoinducer 2 import ATP-binding protein LsrA): located in, ISS
- glpF (Glycerol uptake facilitator protein): located in, ISS
- gdx (Guanidinium exporter): located in, ISS
- amtB (Ammonium transporter AmtB): located in, ISS
- cadB (Cadaverine/lysine antiporter): located in, ISS
- gsiD (Glutathione transport system permease protein GsiD): located in, ISS
- dcuB (Anaerobic C4-dicarboxylate transporter DcuB): located in, ISS
- yejB (Oligopeptide transport system permease protein YejB): located in, ISS
- mscS (Small-conductance mechanosensitive channel): located in, ISS
- gsiC (Glutathione transport system permease protein GsiC): located in, ISS
- paeA (Polyamine export protein): located in, ISS
- frdB (Fumarate reductase iron-sulfur subunit): located in, ISS
- dauA (C4-dicarboxylic acid transporter DauA): located in, ISS
- feoB (Fe(2+) transporter FeoB): located in, ISS
- frlA (Probable fructoselysine/psicoselysine transporter FrlA): located in, ISS
- acrA (Multidrug efflux pump subunit AcrA): located in, ISS
- dppC (Dipeptide transport system permease protein DppC): located in, ISS
- ftsE (Cell division ATP-binding protein FtsE): located in, ISS
- degS (Serine endoprotease DegS): located in, ISS
- eptA (Phosphoethanolamine transferase EptA): located in, ISS
- malG (Maltose/maltodextrin transport system permease protein MalG): located in, ISS
- pitA (Low-affinity inorganic phosphate transporter PitA): located in, ISS
- xanQ (Xanthine permease XanQ): located in, ISS
- ampG (Anhydromuropeptide permease): located in, ISS
- apbE (FAD:protein FMN transferase): located in, ISS
- mdtM (Multidrug resistance protein MdtM): located in, ISS
- manX: located in, ISS
- dcuS (Sensor histidine kinase DcuS): located in, ISS
- araE (Arabinose-proton symporter): located in, ISS
- oppB (Oligopeptide transport system permease protein OppB): located in, ISS
- mlaE (Intermembrane phospholipid transport system permease protein MlaE): located in, ISS
- xylE (D-xylose-proton symporter): located in, ISS
- entD: located in, ISS
- ugpA (sn-glycerol-3-phosphate transport system permease protein UgpA): located in, ISS
- focA (Formate channel FocA): located in, EXP PMID:19940917
- gadC (Glutamate/gamma-aminobutyrate antiporter): located in, ISS
- dgkA (Diacylglycerol kinase): located in, ISS
- aroP (Aromatic amino acid transport protein AroP): located in, ISS
- artP (Arginine transport ATP-binding protein ArtP): located in, ISS
- leuE (Leucine efflux protein): located in, ISS
- bioP (Biotin transporter): located in, ISS
- ghoT (Toxin GhoT): located in, ISS
- rbsC (Ribose import permease protein RbsC): located in, ISS
- zorO (Small toxic protein ZorO): located in, EXP PMID:31277504
- ypdA (Sensor histidine kinase YpdA): located in, ISS
- efeU (Ferrous iron permease EfeU): located in, TAS
- sdhA (Succinate dehydrogenase flavoprotein subunit): located in, ISS
- garP (Probable galactarate/D-glucarate transporter GarP): located in, ISS
- dlsT (Serine transporter): located in, ISS
- eamB (Cysteine/O-acetylserine efflux protein): located in, ISS
- pbgA (Inner membrane protein PbgA): located in, ISS
- malF (Maltose/maltodextrin transport system permease protein MalF): located in, ISS
- mlaF (Intermembrane phospholipid transport system ATP-binding protein MlaF): located in, ISS

type III protein secretion system complex (cellular component, GO:0030257)
- escJ: part of, IDA PMID:15752191

(2R)-hydroxyphenylpyruvate reductase [NAD(P)H] activity (molecular function, GO:0047995)
- hcxB (Hydroxycarboxylate dehydrogenase B): enables, ISS

(4S)-4-hydroxy-2-oxoglutarate aldolase activity (molecular function, GO:0106009)
- eda: enables, ISS

(R)-2-hydroxyglutarate (NAD+) dehydrogenase activity (molecular function, GO:0120568)
- serA (D-3-phosphoglycerate dehydrogenase): enables, ISS

(R)-4-hydroxyphenyllactate dehydrogenase (NADP+) activity (molecular function, GO:0047029)
- hcxB: enables, ISS

1-phosphofructokinase activity (molecular function, GO:0008662)
- fruK (1-phosphofructokinase): enables, ISS

2 iron, 2 sulfur cluster binding (molecular function, GO:0051537)
- prpD (2-methylcitrate dehydratase): enables, ISS

2,3-dihydroxybenzoate--[aryl-carrier protein] ligase activity (molecular function, GO:0008668)
- entE: enables, ISS

2,3-dihydroxybenzoate-serine ligase activity (molecular function, GO:0047527)
- entE: enables, ISS
- entF: enables, ISS
- entB: enables, ISS

2-dehydro-3-deoxy-phosphogluconate aldolase activity (molecular function, GO:0008675)
- eda: enables, ISS

2-dehydropantoate 2-reductase activity (molecular function, GO:0008677)
- panE: enables, ISS

2-deoxyglucose-6-phosphatase activity (molecular function, GO:0003850)
- hxpB (Hexitol phosphatase B): enables, ISS

2-methylcitrate dehydratase activity (molecular function, GO:0047547)
- prpD: enables, ISS

23S rRNA pseudouridine(1911/1915/1917) synthase activity (molecular function, GO:0160140)
- rluD: enables, ISS

23S rRNA pseudouridine(2604) synthase activity (molecular function, GO:0160138)
- rluF (Dual-specificity RNA pseudouridine synthase RluF): enables, ISS

23S rRNA pseudouridine(746) synthase activity (molecular function, GO:0160142)
- rluA (Dual-specificity RNA pseudouridine synthase RluA): enables, ISS

3'-5' DNA helicase activity (molecular function, GO:0043138)
- recG (ATP-dependent DNA helicase RecG): enables, ISS

3-deoxy-manno-octulosonate-8-phosphatase activity (molecular function, GO:0019143)
- kdsC (3-deoxy-D-manno-octulosonate 8-phosphate phosphatase KdsC): enables, ISS

3-hydroxypropionate dehydrogenase (NADP+) activity (molecular function, GO:0035527)
- ydfG (NADP-dependent 3-hydroxy acid dehydrogenase YdfG): enables, ISS

3-mercaptopyruvate sulfurtransferase activity (molecular function, GO:0016784)
- sseA (3-mercaptopyruvate sulfurtransferase): enables, ISS

3-oxoacyl-[acyl-carrier-protein] synthase activity (molecular function, GO:0004315)
- fabF (3-oxoacyl-[acyl-carrier-protein] synthase 2): enables, ISS

4-hydroxybenzoate decarboxylase activity (molecular function, GO:0018799)
- edcC (Phenolic acid decarboxylase): enables, EXP PMID:15979273

5'-3' DNA helicase activity (molecular function, GO:0043139)
- dnaB (Replicative DNA helicase DnaB): enables, ISS

5'-deoxynucleotidase activity (molecular function, GO:0002953)
- yjjG (Pyrimidine 5'-nucleotidase YjjG): enables, ISS

5'-nucleotidase activity (molecular function, GO:0008253)
- yjjG: enables, ISS
- nagD (Ribonucleotide monophosphatase NagD): enables, ISS

5-oxoprolinase (ATP-hydrolyzing) activity (molecular function, GO:0017168)
- pxpB (5-oxoprolinase subunit B): enables, ISS

ABC-type D-galactofuranose transporter (molecular function, GO:0103116)
- ytfR: enables, ISS

ABC-type maltose transporter activity (molecular function, GO:0015423)
- ycjV: enables, ISS

ADP binding (molecular function, GO:0043531)
- oxc (Oxalyl-CoA decarboxylase): enables, ISS

AMP nucleosidase activity (molecular function, GO:0008714)
- ppnN (Pyrimidine/purine nucleotide 5'-monophosphate nucleosidase): enables, ISS

ATP binding (molecular function, GO:0005524)
- metK (S-adenosylmethionine synthase): enables, NAS PMID:8611562

ATP hydrolysis activity (molecular function, GO:0016887)
- dnaB: enables, ISS
- recG: enables, ISS
- dnaC (Replicative helicase loader DnaC): enables, ISS

ATP-dependent diacylglycerol kinase activity (molecular function, GO:0004143)
- dgkA: enables, ISS

ATPase-coupled L-glutamate tranmembrane transporter activity (molecular function, GO:0102013)
- gltL: enables, ISS

ATPase-coupled polar amino acid-transporter activity (molecular function, GO:0015426)
- gltL: enables, ISS
- artP: enables, ISS

D-glycero-beta-D-manno-heptose 1,7-bisphosphate 7-phosphatase activity (molecular function, GO:0034200)
- gmhB (D-glycero-beta-D-manno-heptose-1,7-bisphosphate 7-phosphatase): enables, ISS

D-lyxose ketol-isomerase activity (molecular function, GO:0047828)
- Z5688 (D-lyxose/D-mannose isomerase): enables, EXP PMID:20615418

FMN adenylyltransferase activity (molecular function, GO:0003919)
- ribF (Bifunctional riboflavin kinase/FMN adenylyltransferase): enables, ISS

GDP-perosamine synthase activity (molecular function, GO:0102933)
- perA (GDP-perosamine synthase): enables, EXP PMID:17888872; enables, EXP PMID:18201574

L-aspartate oxidase activity (molecular function, GO:0008734)
- nadB: enables, ISS

N-acetylglucosamine-6-phosphate deacetylase activity (molecular function, GO:0008448)
- nagA (N-acetylglucosamine-6-phosphate deacetylase): enables, ISS

NAD binding (molecular function, GO:0051287)
- ugd (UDP-glucose 6-dehydrogenase): enables, ISS
- gapC (Glyceraldehyde-3-phosphate dehydrogenase C): enables, ISS
- gapA (Glyceraldehyde-3-phosphate dehydrogenase A): enables, ISS

NADH dehydrogenase (quinone) (non-electrogenic) activity (molecular function, GO:0050136)
- chrR (Quinone reductase): enables, ISS

NADH dehydrogenase activity (molecular function, GO:0003954)
- preA (NAD-dependent dihydropyrimidine dehydrogenase subunit PreA): enables, ISS

NADH-dependent peroxiredoxin activity (molecular function, GO:0102039)
- ahpC: enables, ISS

NADPH dehydrogenase (quinone) activity (molecular function, GO:0008753)
- mdaB: enables, ISS
- chrR: enables, ISS

O-palmitoyltransferase activity (molecular function, GO:0016416)
- pagP: enables, IMP PMID:18070877

S-(hydroxymethyl)glutathione dehydrogenase (NAD+) activity (molecular function, GO:0106322)
- frmA: enables, ISS

S-(hydroxymethyl)glutathione dehydrogenase (NADP+) activity (molecular function, GO:0106321)
- frmA: enables, ISS

S-nitrosoglutathione reductase (NADH) activity (molecular function, GO:0080007)
- frmA: enables, ISS

SH3 domain binding (molecular function, GO:0017124)
- espF(U): enables, EXP (has input UniProtKB:Q9UHR4) PMID:22921828

UDP-glucose 6-dehydrogenase activity (molecular function, GO:0003979)
- ugd: enables, ISS

acetaldehyde dehydrogenase (acetylating, NAD+) activity (molecular function, GO:0008774)
- adhE (Bifunctional aldehyde-alcohol dehydrogenase AdhE): enables, ISS

acetate CoA-transferase activity (molecular function, GO:0008775)
- ydiF (Acetate CoA-transferase YdiF): enables, IDA PMID:16253988

aconitate hydratase activity (molecular function, GO:0003994)
- prpD: enables, ISS

alcohol dehydrogenase (NAD+) activity (molecular function, GO:0004022)
- adhE: enables, ISS
- frmA: enables, ISS

alcohol dehydrogenase (NADP+) activity (molecular function, GO:0008106)
- gpr (L-glyceraldehyde 3-phosphate reductase): enables, ISS

alpha,alpha-trehalose-phosphate synthase (UDP-forming) activity (molecular function, GO:0003825)
- otsA (Trehalose-6-phosphate synthase): enables, ISS

aspartate ammonia-lyase activity (molecular function, GO:0008797)
- aspA (Aspartate ammonia-lyase): enables, ISS

aspartate racemase activity (molecular function, GO:0047689)
- ygeA (L-aspartate/glutamate-specific racemase): enables, ISS

biotin carboxylase activity (molecular function, GO:0004075)
- accC (Biotin carboxylase): enables, ISS

carbamate kinase activity (molecular function, GO:0008804)
- allK: enables, ISS

carbonate dehydratase activity (molecular function, GO:0004089)
- cynT (Carbonic anhydrase 1): enables, ISS

carboxypeptidase activity (molecular function, GO:0004180)
- ampH (D-alanyl-D-alanine-carboxypeptidase/endopeptidase AmpH): enables, ISS

chenodeoxycholate 7-alpha-dehydrogenase (NAD+) activity (molecular function, GO:0106281)
- hdhA (7alpha-hydroxysteroid dehydrogenase): enables, ISS

cholate 7-alpha-dehydrogenase (NAD+) activity (molecular function, GO:0008709)
- hdhA: enables, ISS

chorismate mutase activity (molecular function, GO:0004106)
- pheA: enables, ISS

cytochrome bo3 ubiquinol oxidase activity (molecular function, GO:0009486)
- cyoB (Cytochrome bo(3) ubiquinol oxidase subunit 1): enables, ISS

diacylglycerol binding (molecular function, GO:0019992)
- cusC (Cation efflux system protein CusC): enables, ISS

Organism: Escherichia coli O157:H7
